# AMP binding

Organism: Bos taurus
Source: Gene Ontology annotations
Aspect: molecular function
Evidence codes: IBA biological aspect of ancestor; IEA electronic annotation; ISS sequence or structural similarity

Binding to AMP, adenosine monophosphate.

Genes annotated directly (7):
- ACSS1 (acyl-CoA synthetase short chain family member 1): enables, IEA
- APRT (adenine phosphoribosyltransferase): enables, IBA
- CFAP45 (cilia and flagella associated protein 45): enables, IEA
- FBP1 (fructose-bisphosphatase 1): enables, ISS
- PRKAG1 (protein kinase AMP-activated non-catalytic subunit gamma 1): enables, ISS; IBA
- PRKAG2 (protein kinase AMP-activated non-catalytic subunit gamma 2): enables, IBA
- PRKAG3 (protein kinase AMP-activated non-catalytic subunit gamma 3): enables, IBA

Identifier: GO:0016208
Parent terms: is a adenyl ribonucleotide binding; is a anion binding; is a cation binding
